Regulator: Ercc6 (excision repair cross-complementing rodent repair deficiency, complementation group 6)
Species: Mus musculus
Database: RegNetwork

Targets (45):
Gtf2h3, Polr2k, Elp3, Tcea1, Ccnl1, Ercc3, Elp2, Taf1b, Pex2, Ctr9, Ccnt1, Polr2b, Ercc2, Polr2i, Ttf1, Polr2j, Rrn3, Skic8, Eloa, Rtf1, Mnat1, Xab2, Leo1, Nufip1, Polr2f,
Polr1a, Supt5, Cdk7, Supt4a, Elp1, Polr1c, Ercc5, Nelfb, Ccnh, Paf1, Nelfe, Polr2g, Polr2l, Polr1b, Polr2d, Taf1c, Polr2h, Ercc8, Polr2e, Gtf2h4
